# Collagen proteoglycans

Organism: Homo sapiens
Source: HGNC gene groups

Members (5):
COL9A1, COL9A2, COL15A1, COL9A3, COL12A1

Identifier: HGNC group 575
Parent terms: subgroup of Proteoglycans
